Organism: Bos taurus
Source: Gene Ontology annotations
Aspect: cellular component
Further genes annotated only to more specific terms: 395
Evidence codes: IBA biological aspect of ancestor; IEA electronic annotation; ISS sequence or structural similarity

Genes annotated directly (10):
- UMOD (uromodulin): is active in, IEA | located in, IEA; ISS
- TMEM138 (transmembrane protein 138): located in, IEA; ISS | is active in, IBA
- NPFFR1 (neuropeptide FF receptor 1): is active in, IEA | located in, IEA
- ATP6V1D (ATPase H+ transporting V1 subunit D): colocalizes with, IEA; ISS | located in, IEA
- IFT27 (intraflagellar transport 27): is active in, IBA | located in, ISS; IEA
- RAB8A (RAB8A, member RAS oncogene family): colocalizes with, ISS | located in, ISS; IEA
- DRD2 (dopamine receptor D2): is active in, IEA | located in, IEA
- NPY2R (neuropeptide Y receptor Y2): located in, IEA | is active in, IBA
- IFT43 (intraflagellar transport 43): located in, IEA; ISS | is active in, IBA
- SUFU (SUFU negative regulator of hedgehog signaling): located in, IEA | part of, IEA

Genes annotated directly: located in, IEA (171):
ERICH3, DNAAF1, TMEM237, DNAH7, IFT122, CIMIP1, CETN1, TMEM80, NME7, KIF19, TBC1D32, IFT140, TEKT5, LOC112446636, AKAP4, EML5, CIMIP6, KIF7, LCA5, ABRACL, TUBB4A, CIMIP2C, FHDC1, EVC, ARL6,
DNAI2, ADCY10, IFT54, TUBD1, RPGRIP1L, BBS9, CFAP144, IFT70A, TUBB1, PKM, DYNLT2B, PDCL, ODF2L, TUBB, PKD1, IFT80, RRP7, ENKUR, RAB11A, IFT22, SNTN, B9D1, HTR6, PDZD7, RPGR,
BBS1, DNAAF11, DRC9, PRLHR, DYNLL1, KIF3A, INPP5E, TUBG1, GLI3, F1N4G9, GLI2, NEK4, FAM149B1, ENKD1, PACRG, IFT46, DRD5, AURKA, CEP19, CCDC181, KIF27, CFAP36, DLD, TOGARAM1, KIF12,
LDHC, IFT25, CFAP77, TUBA1A, CFAP45, TTLL8, DCDC2, IFT172, MACIR, DYNC2I1, RP1, GPR19, CFAP263, NRCAM, TUBB3, ADCY5, TEKT3, TEKT2, ROPN1L, SEPTIN7, CETN2, EFCAB7, PDGFRA, INVS, C3H1orf87,
DNAH11, GRIN2B, LOC112442305, GPR88, MYOC, CFAP157, IFT81, RPGRIP1, TXNDC15, WDR90, P2RY1, NPHP1, CFAP57, NPHP3, DRC4, IFT38, ALPK1, SPA17, KIF3B, TEKT1, WDR11, SPAG8, ANXA1, MCHR1, PKHD1,
CDK20, PTCH1, G3N118, NOTCH2, UBXN10, TEKTL1, ODF2, CIMIP2A, ANKS6, MKS1, GUCA1B, CEP290, EVC2, A0AAA9T5B5, SPEF2, AHI1, MOK, SEL1L2, TUBA1B, ADCY3, DYNC2LI1, GALR3, CIMIP2B, SEPTIN9, A0ABI0NV25,
CEP15, CCDC172, IFT88, PCARE, SSTR3, B9D2, OCRL, IFT56, TMEM218, ANKMY2, IFT70B, CFAP221, ACE2, TEKT4, ATP2B2, IFT52, KIAA1671, SCNN1A, GPR83, RABL2B, IFT74

Genes annotated directly: is active in, IBA (16):
- CATSPERB (cation channel sperm associated auxiliary subunit beta)
- DLEC1 (DLEC1 cilia and flagella associated protein)
- ELMOD1 (ELMO domain containing 1)
- ELMOD3 (ELMO domain containing 3)
- INTU (inturned planar cell polarity protein)
- NME5 (NME/NM23 family member 5)
- PROM1 (prominin 1)
- PROM2 (prominin 2)
- RSPH3 (radial spoke head 3)
- TRPV3 (transient receptor potential cation channel subfamily V member 3)
- TUB (TUB bipartite transcription factor)
- TULP1 (TUB like protein 1)
- TULP2 (TUB like protein 2)
- USH1C (USH1 protein network component harmonin)
- WDR19 (WD repeat domain 19)
- WHRN (whirlin)

Genes annotated directly: located in, IEA; ISS (8):
CEP41, FANK1, TMEM216, ODAD3, RILPL1, EHD1, TEDC2, RILPL2

Genes annotated directly: is active in, IBA | located in, IEA (9):
ANKS3, CCDC40, CEP104, IFT57, LZTFL1, MAK, NEK8, SMO, TULP3

Genes annotated directly: located in, ISS (4):
- PKD2 (polycystin 2, transient receptor potential cation channel)
- CYRIB (CYFIP related Rac1 interactor B)
- MICALL1 (MICAL like 1)
- DAW1 (dynein assembly factor with WD repeats 1)

Genes annotated directly: located in, ISS; IEA (18):
ARL3, ARMC9, BBS4, CFAP126, CFAP20, CFAP68, CIBAR1, CIMIP5, CLXN, DNAI7, FLCN, HOATZ, HYLS1, IFT20, MLF1, RSPH10B, SAXO4, TTC23

GO term: cilium
A specialized eukaryotic organelle that consists of a filiform extrusion of the cell surface and of some cytoplasmic parts. Each cilium is largely bounded by an extrusion of the cytoplasmic (plasma) membrane, and contains a regular longitudinal array of microtubules, anchored to a basal body.
Identifier: GO:0005929
Synonyms: eukaryotic flagellum; microtubule-based flagellum
Parent terms: is a membrane-bounded organelle; is a plasma membrane bounded cell projection
Child terms with annotated genes: ciliary pocket (2); motile cilium (236); BBSome (8); ciliary rootlet (7); ciliary transition zone (63); ciliary basal body (155); ciliary membrane (59); ciliary plasm (167); ciliary transition fiber (5); ciliary tip (24); ciliary inversin compartment (2); ciliary base (25); non-motile cilium (134); centriolar subdistal appendage (6)
